# PMC10335698-pone.0285806.s007.xlsx-DMKN-shRNA KD Vs ShSrc-Unnamed 9 AR

Organism: Homo sapiens
Source: Enrichr library Rummagene transcription factors
Set type: gene sets mined from supplementary tables of open-access papers
Resource: https://rummagene.com/

Genes (79):
USP17L4, USP17L24, LYSMD1, KIR2DL1, USP17L30, USP17L15, TOPORS, KIR3DS1, TEX13C, KIR2DL4, KIR2DS3, CRIPT, USP17L7, PARP10, USP17L28, KIR2DS5, USP17L20, USP17L19, PLPP3, KRTAP1-1, KIR2DS4, DET1, USP17L21, USP17L11, CCR10,
USP17L5, USP17L26, ETDA, PCARE, KIR2DP1, OLIG1, TMEM269, KRTAP1-3, USP17L22, IRS4, KIR3DP1, NPC2, CHRM3, KIR2DL5B, KRT33A, USP17L8, USP17L17, KIR2DS2, UQCR10, EMP3, NDRG3, USP17L1, USP17L27, KIR3DL3, SLC27A4,
ETDB, USP17L18, USP17L12, USP17L10, ETDC, KIR3DL2, S100A4, USP17L13, USP17L25, TAF12, KIR2DL5A, KIR3DL1, OTUD6A, USP17L2, USP17L29, KRTAP1-4, SYNJ2BP, KIR2DS1, TNFRSF18, TRMT10C, USP17L6P, KIR2DL3, KIR2DL2, LDB3, CDV3,
METTL6, USP17L3, SLC32A1, KRTAP1-5

Study: PMC10335698
